calcified artery
Rattus norvegicus, Rat Genome Database, Mammalian Phenotype annotations

pathologic deposition of calcium salts in the arteries

Identifier: MP:0006133
Parent terms: is a abnormal artery morphology
Child terms with annotated genes: calcified aorta (1)

Genes whose perturbation gives this phenotype (1):
- Mgp (matrix Gla protein): PMID:17138823

Further genes annotated to more specific terms (1):
- Vkorc1 (vitamin K epoxide reductase complex, subunit 1)
